Organism: Homo sapiens
Source: Probes & Drugs

Targets (6):
- BLK (BLK proto-oncogene, Src family tyrosine kinase): covalent; biochemical pActivity 6.52
- BMX (BMX non-receptor tyrosine kinase): covalent; biochemical pActivity 7.88
- BTK (Bruton tyrosine kinase): covalent; biochemical pActivity 8.22
- JAK3 (Janus kinase 3): covalent; biochemical pActivity 5.25
- MTOR (mechanistic target of rapamycin kinase): biochemical pActivity 7.01
- TEC (tec protein tyrosine kinase): biochemical pActivity 7.57

Compound: PD135104
